hypandrial bristle
Drosophila melanogaster, Alliance of Genome Resources curated wild-type expression

Long bristle located on the median gonocoxite. There are two of these on the hypandrium.

Identifier: FBbt:00004472
Parent terms: is a male terminalia sensillum; is a chaeta; part of median gonocoxite

Genes expressed here (2):
- dsx (doublesex): (adult stage, in situ reporter) PMID:27855059
- elav (embryonic lethal abnormal vision): (adult stage, in situ reporter) PMID:27855059
